# Subcutaneous ossification

Organism: Homo sapiens
Source: Human Phenotype Ontology gene annotations

Formation of abnormal, extraskeletal bony tissue in the soft tissue beneath the skin. Subcutaneous ossifications may be observed by radiography or by palpation.

Genes with this phenotype in their diseases (1):
- GNAS (GNAS complex locus): pseudohypoparathyroidism type 1A (OMIM:103580, 2/2)

Identifier: HP:0034282
Parent terms: is a Ectopic ossification
